Proteins Involved in Diabetes Mellitus Type 2
Homo sapiens, Enrichr library Elsevier Pathway Collection

Set type: genes taking part in a curated pathway
Resource: http://www.transgene.ru/disease-pathways/

Genes (115):
NEUROD1 SLC2A1 AGT INS BDNF GH1 HSD11B1 CYP19A1 INSR GIPR TXNIP UCP2 BGLAP SLC2A2 ICAM1 AKT1 TCF7L2 MAPK8 TFAP2B SIRT1 LEPR DPP4 MAP3K1 ENPP1 OGA
RETN IDE MAPK9 NPPB SOD1 LEP PTPN1 GCG HNF1A RBP4 ABCC8 IGFBP3 IRS2 NR3C1 TGFB1 ADIPOR2 MAPK14 GFPT1 FFAR1 IL1B PDX1 CD36 GCKR GSK3B ACE
UCP3 IKBKB PEA15 PPARA DRD2 TLR4 ADIPOQ SH2B1 PCK1 IAPP NAMPT SREBF1 GHRL CCL2 CRP CDKAL1 CAPN10 PTGS2 SOCS3 PPARGC1A ASIP GYS2 GLP1R ATF6 IFNG
PRKAA2 AGTR1 MTOR SLC2A4 HK2 G6PC1 FGF21 GIP SERPINE1 TSC2 VEGFA CCK IRS1 PRKCQ KCNJ11 GCGR IL6 FOXA2 INPPL1 FOXO1 PCK2 IGF2 TNF PTEN NRF1
PRKCE APOE MIF PPARG HNF4A PPARD CCR2 GCK PYY HNF1B NOS3 ADRB3 AGER APOB IGF1
